Organism: Homo sapiens
Source: CellMarker 2.0
Tissue: Cerebellum
Condition: Medulloblastoma

Marker genes (1):
- Synaptophysin: experiment (PMID 30862721)

Cell type: Neuron, Cerebellum, Medulloblastoma
Cell Ontology: CL:0000540
Papers: MYC Drives Group 3 Medulloblastoma through Transformation of Sox2 + Astrocyte Progenitor Cells. Cancer research 2019 (PMID 30862721)
